Organism: Mus musculus
Source: Mouse Genome Informatics, Mammalian Phenotype annotations of single-gene genotypes

Genes whose perturbation gives this phenotype (25):
- Ackr3 (atypical chemokine receptor 3): Ackr3<tm1.1Fma>/Ackr3<tm1.1Fma> PMID:17804806
- b2b3121Clo: b2b3121Clo/b2b3121Clo
- Camsap3 (calmodulin regulated spectrin-associated protein family, member 3): Camsap3<tm1a(EUCOMM)Wtsi>/Camsap3<tm1a(EUCOMM)Wtsi>
- Capza2 (capping actin protein of muscle Z-line subunit alpha 2): Capza2<tm1b(KOMP)Wtsi>/Capza2<tm1b(KOMP)Wtsi>
- Chst11 (carbohydrate sulfotransferase 11): Chst11<tm1a(KOMP)Wtsi>/Chst11<tm1a(KOMP)Wtsi>
- Chtop (chromatin target of PRMT1): Chtop<tm1a(EUCOMM)Wtsi>/Chtop<tm1a(EUCOMM)Wtsi> PMID:29539633
- Col4a2 (collagen, type IV, alpha 2): Col4a2<em1(IMPC)Wtsi>/Col4a2<em1(IMPC)Wtsi>
- Cybb (cytochrome b-245, beta polypeptide): Cybb<tm1Din>/? PMID:32655758
- Cyfip2 (cytoplasmic FMR1 interacting protein 2): Cyfip2<tm1a(EUCOMM)Wtsi>/Cyfip2<tm1a(EUCOMM)Wtsi>
- Ets1 (Ets proto-oncogene 1, transcription factor): Ets1<tm2Jml>/Ets1<tm2Jml> PMID:35899771
- Gata5 (GATA binding protein 5): Gata5<tm1.2Nemr>/Gata5<tm1.2Nemr> PMID:21633169
- Hoxa1 (homeobox A1): Hoxa1<tm3.1Mrc>/Hoxa1<tm3.1Mrc> PMID:21940751
- Kctd15 (potassium channel tetramerisation domain containing 15): Kctd15<tm1b(EUCOMM)Wtsi>/Kctd15<tm1b(EUCOMM)Wtsi> PMID:38113115
- Klf3 (Kruppel-like transcription factor 3 (basic)): Klf3<m1Cmhd>/Klf3<+> PMID:23874215
- Matr3 (matrin 3): Matr3<Gt(RRR075)Byg>/Matr3<+> PMID:25574029
- Nkx2-5 (NK2 homeobox 5): Nkx2-5<tm1Wehi>/Nkx2-5<+> PMID:11073884; Nkx2-5<tm4Rph>/Nkx2-5<+> PMID:11073884
- Nos3 (nitric oxide synthase 3, endothelial cell): Nos3<tm1Unc>/Nos3<tm1Unc> PMID:10821808
- Pcdha9 (protocadherin alpha 9): Pcdha9<b2b635.1Clo>/Pcdha9<b2b635.1Clo> PMID:28530678
- Plce1 (phospholipase C, epsilon 1): Plce1<tm1Tkat>/Plce1<tm1Tkat> PMID:15743817
- Setd5 (SET domain containing 5): Setd5<tm1a(EUCOMM)Wtsi>/Setd5<+>
- Sh3pxd2a (SH3 and PX domains 2A): Sh3pxd2a<tm1b(EUCOMM)Wtsi>/Sh3pxd2a<tm1b(EUCOMM)Wtsi>
- Slc5a7 (solute carrier family 5 (choline transporter), member 7): Slc5a7<tm1a(KOMP)Wtsi>/Slc5a7<tm1a(KOMP)Wtsi>
- Trim45 (tripartite motif-containing 45): Trim45<tm1a(KOMP)Wtsi>/Trim45<tm1a(KOMP)Wtsi>
- Tulp4 (TUB like protein 4): Tulp4<tm1a(KOMP)Wtsi>/Tulp4<tm1a(KOMP)Wtsi> PMID:38115643
- Wrn (Werner syndrome RecQ like helicase): Wrn<b2b3121.1Clo>/Wrn<b2b3121.1Clo>

Phenotype: bicuspid aortic valve
the presence of two cusps in the aortic valve instead of three
Identifier: MP:0010484
Synonyms: BAV
Parent terms: is a abnormal aortic valve cusp morphology
